Organism: Homo sapiens
Source: DisGeNET, all sources
Class: Disease or Syndrome

Score 0.1 to 0.3 (2):
IL1B, CXCL13

Score below 0.1, mostly text-mined (9):
ALB, FOLR2, HLA-DRB1, IFNG, IL17A, CCL2, TACR1, ATF7IP, RBM45

Disease: Lyme Neuroborreliosis
UMLS: C0752235
